Organism: Rattus norvegicus
Source: Rat Genome Database disease ontology annotations
Evidence codes: ISO sequence orthology

Genes annotated directly (6):
- Cubn (cubilin): ISO from ClinVar
- Gata3 (GATA binding protein 3): ISO from ClinVar PMID:25741868
- Gh1 (growth hormone 1): ISO from CTD PMID:14728886
- Ocrl (OCRL, inositol polyphosphate-5-phosphatase): ISO from ClinVar PMID:19390221
- Ren (renin): ISO from CTD PMID:6338847
- Umod (uromodulin): ISO from ClinVar PMID:21868615

Disease: Azotemia
A biochemical abnormality referring to an elevation of BLOOD UREA NITROGEN and CREATININE. Azotemia can be produced by KIDNEY DISEASES or other extrarenal disorders. When azotemia becomes associated with a constellation of clinical signs, it is termed UREMIA.
Identifier: DOID:9000445
Parent terms: is a uremia; is a Pathologic Processes
